Organism: Homo sapiens
Source: ChEA3 tissue library, lymphatic
Content: genes co-expressed with the factor in samples of this tissue

Co-expressed genes (300):
LSM7, RP11-703I16.3, IZUMO4, BAX, NAPSB, MRPL23, GADD45GIP1, RPL35, ISL2, NT5C, SNRPA, TRIR, CD40, PLPP4, ZNF511, RPS23P6, PFDN6, SSU72, TRMT1, IFI27L2, PNLIP, LAMTOR4, OXLD1, RP1-228P16.1, SMG9,
CCDC106, TAF10, RPL36, NSUN5P2, FKBP3, RP3-395C13.1, SPIB, POLD4, TOMM6, RP11-168A11.4, PNMA5, BCAT2, RPL8, PLEKHG7, TNFRSF13B, NUDT1, LYSMD2, RPS7, HESX1, RP11-768G7.1, ZNF581, POLR2J, POU3F3, RPS19BP1, ZNF706,
CCDC85B, NCF1C, SLX9, NDUFAF8, R3HDM4, LYL1, JTB, RPL36A, UQCC2, FDCSP, RPS18, RP11-501C14.7, NAA10, PABPN1, USF1, FOXG1, RPS28P7, EBI3, SHISA3, GTF3A, RPL12, RP9, CCDC73, RPL18A, LIMD2,
ELAVL1, MAP2K2, WIF1, UBE2J2, BLNK, CORO1B, ATP5MC1P1, MZT2B, AURKAIP1, EED, TOR3A, NPM3, CCDC137, RPS28, CPSF4, RPL27A, CCM2, FAM53A, DRAM2, AC012314.1, AC012314.2, AC012314.3, AC012314.4, AC012314.5, AC012314.6,
RP11-452N17.1, IGKV1D-39, DNAJC2, U2AF2, RAB4B, PDCD5, LSM2, RPL29, FAU, RP11-420C9.1, IGHV3-15, BBC3, PDAP1, RP11-643G16.3, ENTR1, NFKBIE, SIRT7, RBM42, PDCL2, FAM50A, CHCT1, CYBA, TYSND1, BOP1, UNC93B1,
INKA1, RP11-529A4.7, SSBP4, VPREB3, NCF1, ITPA, SCAND1, TSC22D4, TMEM203, PCP2, ZGLP1, ALDH16A1, ERICH2, PAOX, SGPP1, PTGES2, MYPOP, SYMPK, ARHGAP4, LSM5, ACY3, TMEM160, RP11-240G22.1, MED25, SLC25A6,
STX10, RASSF6, RPS24, HLA-DMA, HLA-DOB, CIRBP, SRSF9, MEF2B, PCED1A, MBD3, PLAC8L1, LSM8, TBCA, HMX2, AP2S1, GNB2, MAP4K1, AP003385.2, ERCC1, BORCS8-MEF2B, CLMB, RP4-798A17.5, DNPH1, ATP5MF, OGFR,
CTSZ, LSM4, HHEX, HRAS, BLOC1S4, RP11-155G14.1, LHFPL3, ATAD3B, TMEM259, MRPL12, PFDN2, CH507-216K13.1, BBLN, RPL39P38, SPI1, IL18, LY86, C19orf53, SLBP, RPS17, PUS1, AGER, SSNA1, MAGEF1, PPP4C,
MRPS18CP4, MRTO4, PTP4A3, CSK, EFHD2, INPPL1, UBE2S, ERH, C1QBP, RP11-215D10.1, GET4, KAT2A, UPK3BL1, RP11-974F13.1, GRIA4, MRPS25, ATP5F1D, PFDN5, CD1D, BCL2A1, YBEY, MRPL54, RP11-79D8.2, ZNF428, RPS20,
SNX8, QTRT1, ZNF787, TRIM64B, H2BC20P, COTL1, RPL39, RPS2, HCK, EGLN2, SNRPF, ZNF580, C8orf89, SF3A2, CNPY3, B3GAT3, ABHD16B, USE1, DPP7, CTB-50L17.10, RNPEP, RGL2, NR1H3, BOLA2B, IL19,
PELP1, DOHH, DUT, FAM156B, C19orf81, RPS21, YDJC, MTUS2, GS1-304P7.1, AIP, NDUFA2, GTPBP6, EIF5A, BLOC1S1, PRPF19, UBE2D2, NCLN, XTBD1, RPL18, COLGALT1, DUS1L, EAF2, HNRNPKP5, CHCHD1, PKN1,
SNRNP70, AL513523.1, AL513523.2, CPT1B, FAAP20, BTF3, SMIM20, LDHAL6DP, PGP, LY96, RMI2, ASCL4, RTRAF, CHMP4B, TMEM134, AC008592.3, BTBD2, TXN2, GPX1, BASP1, ARHGDIA, HIGD2A, H2AZ2, FAM174C, ARFGAP1

Transcription factor: NPAS1 (neuronal PAS domain protein 1)
